Pathway: Chlorthalidone Action Pathway
Species: Rattus norvegicus
Database: SMPDB, Enrichment Map gene sets
Identifier: SMP0000122
Note: members projected from human orthologs

Genes (29):
- Atp1a1 (ATPase Na+/K+ transporting subunit alpha 1)
- Atp1a2 (ATPase Na+/K+ transporting subunit alpha 2)
- Atp1a3 (ATPase Na+/K+ transporting subunit alpha 3)
- Atp1a4 (ATPase Na+/K+ transporting subunit alpha 4)
- Atp1b1 (ATPase Na+/K+ transporting subunit beta 1)
- Atp1b2 (ATPase Na+/K+ transporting subunit beta 2)
- Atp1b3 (ATPase Na+/K+ transporting subunit beta 3)
- Clcnkb (chloride voltage-gated channel Kb)
- Fxyd2 (FXYD domain-containing ion transport regulator 2)
- Nr3c2 (nuclear receptor subfamily 3, group C, member 2)
- Scnn1a (sodium channel epithelial 1 subunit alpha)
- Scnn1b (sodium channel epithelial 1 subunit beta)
- Scnn1g (sodium channel epithelial 1 subunit gamma)
- Slc12a1 (solute carrier family 12 member 1)
- Slc12a3 (solute carrier family 12 member 3)
- Slc12a6 (solute carrier family 12, member 6)
- Slc14a2 (solute carrier family 14 member 2)
- Slc1a1 (solute carrier family 1 member 1)
- Slc22a2 (solute carrier family 22 member 2)
- Slc22a6 (solute carrier family 22 member 6)
- Slc38a4 (solute carrier family 38, member 4)
- Slc3a1 (solute carrier family 3 member 1)
- Slc3a2 (solute carrier family 3 member 2)
- Slc6a20a (solute carrier family 6 member 20a)
- Slc7a5 (solute carrier family 7 member 5)
- Slc7a6 (solute carrier family 7 member 6)
- Slc7a7 (solute carrier family 7 member 7)
- Slc7a8 (solute carrier family 7 member 8)
- Slc7a9 (solute carrier family 7 member 9)
